GO term: tight junction organization
Species: Homo sapiens
Database: Gene Ontology annotations
Description: A process that is carried out at the cellular level which results in the assembly, arrangement of constituent parts, or disassembly of a tight junction. A tight junction seals cells together in an epithelium in a way that prevents even small molecules from leaking from one side of the sheet to the other.
Identifier: GO:0120193
Synonyms: occluding cell junction organization; occluding junction organization
Parent terms: is a cell-cell junction organization
Child terms with annotated genes: tight junction assembly (39)
Aspect: biological process
Evidence codes: IBA biological aspect of ancestor; IEA electronic annotation; IMP mutant phenotype; ISS sequence or structural similarity

Genes annotated directly (5):
- CLDN19 (claudin 19): involved in, IBA
- OCLN (occludin): involved in, IEA
- CLDN18 (claudin 18): involved in, ISS; IEA
- PLEC (plectin): involved in, IEA
- CRB3 (crumbs cell polarity complex component 3): involved in, IMP PMID:14718572

Further genes annotated to more specific terms (37):
- ACTG1 (actin gamma 1)
- AFDN (afadin, adherens junction formation factor)
- APC (APC regulator of Wnt signaling pathway)
- ARL2 (ARF like GTPase 2)
- CDH5 (cadherin 5)
- CLDN1 (claudin 1)
- CLDN11 (claudin 11)
- CLDN3 (claudin 3)
- CLDN5 (claudin 5)
- CLDN6 (claudin 6)
- CLDN9 (claudin 9)
- DLG1 (discs large MAGUK scaffold protein 1)
- DSG3 (desmoglein 3)
- ECT2 (epithelial cell transforming 2)
- EPHB2 (EPH receptor B2)
- ESAM (endothelial cell adhesion molecule)
- FRMPD2 (FERM and PDZ domain containing 2)
- GRHL2 (grainyhead like transcription factor 2)
- ILDR1 (immunoglobulin like domain containing receptor 1)
- LSR (lipolysis stimulated lipoprotein receptor)
- MARVELD2 (MARVEL domain containing 2)
- MARVELD3 (MARVEL domain containing 3)
- MICALL2 (MICAL like 2)
- MPDZ (multiple PDZ domain crumbs cell polarity complex component)
- MPP7 (MAGUK p55 scaffold protein 7)
- OCEL1 (occludin/ELL domain containing 1)
- PAK2 (p21 (RAC1) activated kinase 2)
- PARD3 (par-3 family cell polarity regulator)
- PATJ (PATJ crumbs cell polarity complex component)
- PDCD6IP (programmed cell death 6 interacting protein)
- PECAM1 (platelet and endothelial cell adhesion molecule 1)
- POF1B (POF1B actin binding protein)
- RAB13 (RAB13, member RAS oncogene family)
- RAMP2 (receptor activity modifying protein 2)
- SLC39A9 (solute carrier family 39 member 9)
- STRN (striatin)
- TBCD (tubulin folding cofactor D)
